Organism: Caenorhabditis elegans
Source: WormEnrichr library GO Biological Process AutoRIF Predicted zscore
Set type: genes predicted for the term from their co-expression with genes already linked to it

Genes (200):
mfsd-6, B0198.3, C29H12.6, hlh-30, klp-4, slo-2, gbb-1, K09F5.6, unc-18, pll-1, plc-1, cdka-1, slo-1, tpa-1, lin-2, unc-13, egl-2, cfi-1, unc-58, unc-36, T12A7.2, pghm-1, unc-44, unc-43, clip-1,
tbc-16, F32B5.7, kin-1, exc-7, ptp-1, spv-1, ncx-4, sma-9, F28E10.1, pef-1, mig-39, rab-3, ptp-3, rpy-1, cest-19, T28D6.5, gar-2, Y54G2A.26, unc-104, trk-1, F54G2.1, kcnl-1, kin-29, ilcr-1, daf-5,
ZC581.9, che-3, zag-1, max-1, jph-1, jnk-1, unc-14, kcc-2, mgl-3, unc-7, unc-41, rig-3, gpcp-1, tax-6, nssp-70, nrsn-1, H10E21.5, atgp-1, dep-1, Y43F8C.3, ZK287.1, pdfr-1, H11E01.3, marc-5, glc-3,
dlk-1, frm-3, gbb-2, lin-59, Y73F8A.5, C03H5.6, unc-64, clh-2, tag-180, ckr-2, hda-4, rgs-6, unc-80, syg-1, dyn-1, W03G11.4, H01G02.3, seb-3, ptl-1, bug-1, mec-1, dgk-5, dop-5, twk-2, DH11.5,
ccb-1, sipa-1, unc-73, snt-4, dmsr-1, nca-2, unc-10, nep-26, cla-1, F54E4.3, kin-2, unc-16, jip-1, aex-3, twk-17, unc-1, nlg-1, ZK265.7, arcp-1, lev-10, shl-1, cah-6, nep-11, lin-14, nlr-1,
F10E7.9, abts-3, syd-1, lec-3, unc-53, exp-2, W05H12.1, tom-1, C26D10.6, rimb-1, ctbp-1, rhgf-1, cmk-1, bam-2, lge-1, cpna-5, sem-4, Y64G10A.7, lgc-39, jac-1, mpz-1, inx-1, unc-79, dyc-1, tmc-1,
frm-8, madd-4, avr-14, olrn-1, pde-4, ubc-17, fmil-1, camt-1, sol-1, egl-8, sad-1, dgk-1, amt-3, unc-77, T23F2.2, cha-1, T28D6.4, unc-49, T13H5.1, nep-21, plx-2, pde-1, unc-9, K05F1.6, F21D12.3,
feh-1, gfrl-1, hif-1, unc-70, ida-1, trp-2, aat-5, nrx-1, zfh-2, unc-103, cab-1, lad-2, egl-10, che-12, egl-19, qui-1, dmsr-8, nhr-1, gpa-7, lim-9, dgk-3, unc-2, rbf-1, pitp-1, acy-1

Set: regulation of protein localization to synapse (GO:1902473)
